# 17970077-Table2

Organism: Homo sapiens
Source: Harmonizome dataset GeneSigDB Published Gene Signatures
Set type: PubMedID
Association: gene-PubMedID associations by PubMedID of publication reporting gene signature
Measurement: association by data aggregation

Genes (7):
MKNK1 HCLS1 HLA-DPB1 HLA-DRA SGK1 TMSB4X HLA-DRB1

Study: PMID:17970077
Link: http://genesigdb.org/genesigdb/signaturedetail.jsp?signatureId=17970077-Table2
